voltage-gated potassium channel activity involved in ventricular cardiac muscle cell action potential repolarization
Danio rerio, Gene Ontology annotations

Enables the transmembrane transfer of a potassium ion by a voltage-gated channel through the plasma membrane of a ventricular cardiomyocyte contributing to the repolarization phase of an action potential. A voltage-gated channel is a channel whose open state is dependent on the voltage across the membrane in which it is embedded.

Identifier: GO:1902282
Synonyms: voltage-dependent potassium channel activity involved in ventricular cardiac muscle cell action potential; voltage-gated potassium ion channel activity involved in ventricular cardiac muscle cell action potential; voltage-sensitive potassium channel involved in ventricular cardiac muscle cell action potential
Parent terms: is a voltage-gated potassium channel activity involved in cardiac muscle cell action potential repolarization
Aspect: molecular function
Evidence codes: IBA biological aspect of ancestor

Genes annotated directly (1):
- kcne4 (potassium voltage-gated channel subfamily E regulatory subunit 4): contributes to, IBA
